Organism: Homo sapiens
Source: DisGeNET, all sources
Class: Neoplastic Process

Score 0.3 or more (4):
SMARCB1 LZTR1 NF2 COQ6

Score below 0.1, mostly text-mined (14):
ETV5 NFIA NFIB NFIC NFIX PRKAR1A SMARCA1 SMARCE1 TP53 IKBKG MED16 CABIN1 DGCR8 ESCO1

Disease: Schwannomatosis
UMLS: C1335929
